cellular localization
Homo sapiens, miEAA, miRPathDB GO Biological process mature

microRNAs (68):
hsa-miR-222-3p hsa-miR-126-3p hsa-miR-25-3p hsa-miR-181b-5p hsa-miR-1296-5p hsa-miR-125b-5p hsa-miR-106b-5p hsa-miR-331-3p hsa-miR-148a-3p hsa-miR-149-5p hsa-miR-210-3p hsa-miR-21-5p hsa-miR-186-5p hsa-miR-451a hsa-miR-378a-3p hsa-miR-221-3p hsa-miR-641 hsa-miR-503-5p hsa-miR-193b-3p hsa-miR-218-5p hsa-miR-744-5p hsa-miR-100-5p hsa-miR-3617-5p hsa-miR-877-3p hsa-miR-92b-3p
hsa-miR-103a-3p hsa-miR-30c-5p hsa-miR-324-5p hsa-miR-6838-5p hsa-miR-19a-3p hsa-miR-34a-5p hsa-miR-15a-5p hsa-miR-185-5p hsa-miR-155-5p hsa-miR-93-5p hsa-miR-32-5p hsa-miR-195-5p hsa-miR-22-3p hsa-miR-324-3p hsa-miR-30a-5p hsa-miR-31-5p hsa-miR-125a-5p hsa-miR-199a-5p hsa-miR-16-5p hsa-let-7b-5p hsa-miR-107 hsa-miR-128-3p hsa-miR-193a-3p hsa-miR-138-5p hsa-miR-200a-3p
hsa-miR-4278 hsa-miR-497-5p hsa-miR-424-5p hsa-miR-484 hsa-miR-615-3p hsa-miR-1-3p hsa-miR-17-5p hsa-miR-141-3p hsa-miR-203a-3p hsa-miR-144-3p hsa-miR-27a-3p hsa-miR-33a-5p hsa-miR-517c-3p hsa-miR-26a-5p hsa-miR-423-3p hsa-miR-15b-5p hsa-miR-92a-3p hsa-miR-223-3p
